# cerebral folate deficiency

Organism: Homo sapiens
Source: GenCC gene-disease validity submissions

Genes (1):
- CIC (capicua transcriptional repressor): strong (autosomal dominant, Franklin by Genoox) PMID:32820034

Identifier: MONDO:0100034
